Set: Synapse part
Species: Homo sapiens
Database: Enrichr library Jensen COMPARTMENTS
Set type: proteins located in a subcellular compartment
Resource: http://compartments.jensenlab.org/

Genes (594):
SNAP25, VTI1B, CHRND, SEPTIN5, PALMD, BRSK1, PICALM, MEF2C, LRFN3, ACHE, CNN3, TIAM1, SLC17A6, PSEN1, CLCN3, SYNGR1, RAB8A, SYNDIG1, GRIA3, LAMP1, C1QL1, MECP2, GAD1, GABRA5, GLRB,
SRI, PPFIA4, SRCIN1, MIB1, DNAJC6, ZNRF2, NPAS4, NRGN, RAB3A, GABBR1, MAGEE1, NAPA, CHRNA3, SPTBN1, ZNRF1, NECTIN3, GRM5, CHRNA9, CNTNAP4, ATAD1, GRIK5, ASIC2, BCR, OXT, PTPRO,
NF1, TANC1, ARFGAP1, FXR1, ABCC8, GRID1, LRP8, EPHA4, HIP1, GOPC, MAP1B, CANX, LRRC4B, FOSL1, IL31RA, CHRNB3, SEPTIN6, GPM6A, DRD4, AXIN2, COLQ, IGF2BP1, GABRP, SYPL2, GPER1,
DAB1, SIGMAR1, DRP2, GIPC1, EPHA7, GRIA4, APBA1, ZC4H2, GRM7, SHANK1, CPE, DGKI, KCTD16, DVL1, SYTL4, CADPS2, GRM3, NLGN3, RGS19, KCNN2, GABRD, LRRC7, NSG1, TRAPPC4, FYN,
BAIAP3, KCND2, GABRQ, AKT1, CAP2, UNC13B, ITGA8, SYT10, GLRA3, SYPL1, ILK, GLRA4, ARFGEF2, GRM8, RGS14, SLC18A2, CNIH3, SYT8, HRH3, CACNA1C, SLC5A7, CDK5R1, COPS4, BNIP3, GRIN2A,
PDE2A, STXBP1, ADAM10, SRC, GSK3B, SYT7, SYT12, CAD, PPFIA3, SH2D5, GRIK1, CDK16, BSN, GRIK3, GAD2, CLSTN1, LRRTM3, KCTD8, CHRNB1, PRSS12, NETO2, GABRR3, STX2, SYT3, FBXO45,
DDN, APBA2, DLG2, LZTS3, CTTNBP2, PI4K2A, SNAP29, SYN1, LRRK2, MYL7, ALS2, TMEM240, CNGB1, CLN3, SYTL1, SORCS3, CHRNA1, PRKN, CACNG5, RUSC1, KLHL17, NLGN4Y, ANK3, SEMA4C, PPP1R9A,
SYT2, NAAA, DNM2, ADCYAP1, NMU, STON2, DDC, STXBP5, ITGA3, CPLX1, SYT13, DLG4, GRID2IP, NLGN2, PCDHB8, TMUB1, CHRM5, BAIAP2, MUSK, AP1S1, APP, STX1B, FBXO2, GRIA1, KCNC2,
SIPA1L1, CHRNA4, CLSTN2, STRN, DPYSL2, HTR3B, ARHGEF2, P2RX1, SYN3, MAPK8IP2, STRN4, RAB3C, RGS20, RAPSN, GABBR2, GRM4, ADD2, IGSF9B, CTNNA2, CAMK2A, RAB3GAP1, CHRM2, PTPRN2, TMEM163, CHRNB2,
SOS1, ZDHHC17, COL13A1, GPHN, NR1D1, SSPN, ADGRL1, DMTN, GRIN1, MME, GRIN2B, HPCA, LPAR1, AXIN1, NSF, LRRTM4, SHANK3, SYNJ1, CBLN1, SLC22A2, NRXN3, SHPK, EPB41L3, CNIH2, MT-ND2,
PLCB4, GNG3, LAMA2, NCS1, PPFIA1, HCRT, PPT1, CCK, DMD, NOS1, COPS5, STX4, KCTD12, SLC6A17, PLD2, CHAT, NLGN4X, PTEN, NRXN1, VPS35, ASAP1, SEZ6, SLC30A3, CHRM1, ITPR1,
SV2C, SCRIB, SNAP23, VAMP2, LRRC4, PDLIM5, KCNH1, CASK, EPS8, CPEB3, CHRNA7, PPFIA2, CHRM3, ABI1, GABRB3, UNC13C, NUFIP1, KCNK9, PJA2, OTOF, NSMF, MYH10, HOMER3, AKAP9, CHRNA5,
SRGAP2, GABRA2, TRPV1, HTR3A, CRYAB, PALM, GRIN2C, CADPS, CACNA1B, DNM1L, CPEB1, PCLO, LRRTM2, TRIM9, NRXN2, TH, CHRNA6, ARRB2, RIMS2, CHRNG, SLC2A8, VDAC2, SHANK2, CHRNA10, PTK2B,
SYNGAP1, SYTL3, CPLX2, ADGRB3, PPP1CA, CHRNA2, DOC2B, SYT11, GRID2, KCNAB2, ATP1A2, STX11, GRIA2, GRIK4, WNT7A, HIP1R, PIP5K1C, SHISA9, PRKAR2B, VTI1A, STX1A, NPTN, SNCA, LIN7A, ADD3,
P2RX3, GABRA6, LYN, SYNGR3, RIMS4, BCL2L1, CALB1, ERC2, DNAJC5, DISC1, ATP6V0D1, FUS, P2RX7, DMXL2, CALCA, LGI3, LIN7B, GABRB1, PSD3, SYT4, SYP, CHRNB4, SPOCK1, TBC1D24, WNT3A,
LRRC4C, ICA1, CACNG8, RTN4, PFN2, FLRT3, FRMPD4, GRM1, IQSEC3, NANOGNB, SEMA4F, LRFN2, SLC6A9, FZD3, DTNBP1, TSPOAP1, P2RX4, SYT9, HSPA8, GABRA4, OLFM2, SYNGR4, ARC, GRIN2D, PARK7,
CBARP, DLGAP2, MFF, NLGN1, GABRR2, DCLK1, RAB3B, NTSR1, SLC17A8, KCNJ2, SLC40A1, KCNA1, MT3, SNAP47, SEPTIN11, OPHN1, AAK1, SYT17, GABRA1, FMR1, ANK1, CHRNE, CDK5, TENM2, SNCAIP,
RABAC1, SLC17A7, SLC17A5, KCNJ10, EEA1, CDH8, ZMYND8, NIPSNAP1, ADORA1, ITGB1, RAB5A, KCNC3, GABRG2, AP3D1, ANKS1B, AP2M1, PCDH8, RIMS3, GABRB2, RPH3A, SLC18A1, ARHGAP32, ATP1A3, DLG1, KCNA2,
SYTL5, SLC8A1, GRIN3B, WDR7, DLG3, RIMS1, STX3, TMEM230, ADGRB1, IFNGR1, SVOP, LRRTM1, ATP1A1, COMT, NTRK2, KCNJ4, LZTS1, UTRN, RGS10, CTNND1, STX19, SYT5, CPEB4, SYT6, CAMK2N1,
MINK1, PVALB, GHRL, SYNPR, VDAC1, SLC6A4, ATP2B1, ARHGAP44, SLC8A3, KALRN, PDZD11, PRKCG, CLSTN3, PDPK1, RAB7A, MAPT, SCAMP5, BLOC1S6, STX6, CPLX3, SLC29A1, LRP4, APBB1, PKP4, GABRA3,
SNPH, CACNA1A, PPP3CA, CTTN, GLRA2, GABRR1, SV2A, GHRH, DENND1A, CHRM4, GLRA1, ANK2, DRD2, HAP1, OPRD1, P2RY1, SLC6A3, DNAJA3, UNC13A, DLGAP3, DAG1, SRPX2, GABRE, ARF4, NDEL1,
PTCH1, GRIN3A, GRIP1, SYNPO, VAMP1, GRIK2, SLC8A2, LRFN1, TAMALIN, ACTN2, HOMER2, TOR1A, FAIM2, PICK1, NETO1, POLG, NEFH, IL1RAPL1, ITPKA, SYT1, CALB2, SYNE1, PPP1CC, NDUFS7, CNKSR2,
SV2B, DOC2A, OPRM1, MPDZ, MAGI2, CABP1, GRM2, SNAPIN, NPFF, MAP4, DNM3, ARRB1, GRM6, SYT15, GABRG1, SHC4, CRIPT, PRR7, SHARPIN, TPRG1L, NECTIN1, DNM1, SYNGR2, RAB11B, GABRG3,
GSK3A, DLGAP1, AMPH, MTMR2, ARF1, KCNB1, SLC18A3, HOMER1, NEURL1, ERC1, FARP1, EEF2K, CABP4, DBNL, SLC32A1, CAMK2G, LIN7C, F2R, GAP43
